L-Carnitine (HMDB00062)
Homo sapiens, Enrichr library HMDB Metabolites

Set type: enzymes and proteins linked to a metabolite
Resource: http://www.hmdb.ca/downloads

Genes (12):
- BBOX1 (gamma-butyrobetaine hydroxylase 1)
- CPT1A (carnitine palmitoyltransferase 1A)
- CPT1B (carnitine palmitoyltransferase 1B)
- CPT1C (carnitine palmitoyltransferase 1C)
- CPT2 (carnitine palmitoyltransferase 2)
- CRAT (carnitine O-acetyltransferase)
- CROT (carnitine O-octanoyltransferase)
- SLC22A16 (solute carrier family 22 member 16)
- SLC22A4 (solute carrier family 22 member 4)
- SLC22A5 (solute carrier family 22 member 5)
- SLC25A20 (solute carrier family 25 member 20)
- SLC25A29 (solute carrier family 25 member 29)
